Organism: Mus musculus
Source: Gene Ontology annotations
Aspect: biological process
Evidence codes: IDA direct assay; IEA electronic annotation; IGI genetic interaction; IMP mutant phenotype; ISO sequence orthology; ISS sequence or structural similarity

Genes annotated directly (25):
- Cd1d1 (CD1d1 antigen): acts upstream of or within, IMP PMID:10201995; IDA PMID:11754812; IDA PMID:7538697; IMP PMID:9133426 | involved in, IEA
- Cd28 (CD28 antigen): involved in, ISS; IEA; ISO
- Cd3e (CD3 antigen, epsilon polypeptide): acts upstream of or within, IDA (positively regulates interleukin-4 production) PMID:11894097
- Cd40lg (CD40 ligand): involved in, ISS; IEA; ISO
- Cebpb (CCAAT/enhancer binding protein beta): involved in, IDA PMID:16585579
- Epx (eosinophil peroxidase): acts upstream of or within, IMP (positively regulates interleukin-4 production) PMID:16926417
- Fcer1g (Fc receptor, IgE, high affinity I, gamma polypeptide): involved in, IMP PMID:19098920
- Foxp3 (forkhead box P3): acts upstream of or within, IMP PMID:20944002
- Gata3 (GATA binding protein 3): acts upstream of or within, IMP (positively regulates interleukin-4 production) PMID:10549629; IDA (positively regulates interleukin-4 production) PMID:17658278
- Havcr2 (hepatitis A virus cellular receptor 2): involved in, IEA; ISO
- Icosl (icos ligand): involved in, IMP PMID:11343123
- Il1rap (interleukin 1 receptor accessory protein): involved in, IMP PMID:17675517
- Il20rb (interleukin 20 receptor beta): acts upstream of or within, IMP (positively regulates interleukin-4 production) PMID:19124723
- Il33 (interleukin 33): involved in, IGI with Apoe PMID:18268038
- Irf4 (interferon regulatory factor 4): involved in, ISS; IEA; ISO
- Nlrp3 (NLR family, pyrin domain containing 3): involved in, IDA PMID:26098997
- Prg2 (proteoglycan 2, bone marrow): acts upstream of or within, IMP (positively regulates interleukin-4 production) PMID:16926417
- Prkcq (protein kinase C, theta): involved in, IMP PMID:15263025
- Prkcz (protein kinase C, zeta): involved in, IMP PMID:15987782
- Rara (retinoic acid receptor, alpha): involved in, IEA; ISO
- Sash3 (SAM and SH3 domain containing 3): acts upstream of or within, IMP (positively regulates interleukin-4 production) PMID:16227612
- Slc7a5 (solute carrier family 7 (cationic amino acid transporter, y+ system), member 5): acts upstream of, ISO
- Syk (spleen tyrosine kinase): involved in, IMP PMID:19098920
- Tnfsf4 (tumor necrosis factor (ligand) superfamily, member 4): involved in, IMP PMID:12496423; IDA PMID:18354165; IDA PMID:9670042; ISO
- Zp3 (zona pellucida glycoprotein 3): involved in, IDA PMID:15579591

GO term: positive regulation of interleukin-4 production
Any process that activates or increases the frequency, rate, or extent of interleukin-4 production.
Identifier: GO:0032753
Synonyms: positive regulation of IL-4 production; up regulation of interleukin-4 production; up-regulation of interleukin-4 production; upregulation of interleukin-4 production
Parent terms: is a positive regulation of cytokine production; is a regulation of interleukin-4 production
Regulates: positively regulates interleukin-4 production
